GO term: regulation of cell development
Species: Mus musculus
Database: Gene Ontology annotations
Description: Any process that modulates the rate, frequency or extent of the progression of the cell over time, from its formation to the mature structure. Cell development does not include the steps involved in committing a cell to a specific fate.
Identifier: GO:0060284
Parent terms: is a regulation of cell differentiation
Regulates: regulates cell development
Child terms with annotated genes: positive regulation of cell development (557); negative regulation of cell development (307); regulation of eye photoreceptor cell development (1); regulation of skeletal muscle fiber development (12); regulation of neurogenesis (477); regulation of cardiac muscle fiber development (1); negative regulation of respiratory burst involved in inflammatory response (6); regulation of chondrocyte development (5); regulation of establishment of blood-brain barrier (4); regulation of endothelial cell development (20); regulation of cell maturation (36); regulation of hemopoiesis (452); regulation of establishment of Sertoli cell barrier (3); regulation of intestinal epithelial cell development (1); regulation of cardiac myofibril assembly (1); regulation of oogenesis (4); regulation of type B pancreatic cell development (6)
Aspect: biological process
Further genes annotated only to more specific terms: 966
Evidence codes: IEA electronic annotation; IMP mutant phenotype

Genes annotated directly (3):
- Atg7 (autophagy related 7): involved in, IMP (occurs in T cell; occurs in B cell) PMID:20080761
- Dusp10 (dual specificity phosphatase 10): involved in, IEA
- Lrp6 (low density lipoprotein receptor-related protein 6): acts upstream of or within, IMP (regulates cell development) PMID:19795519
